Organism: Mus musculus
Source: Mouse Genome Informatics, Mammalian Phenotype annotations of single-gene genotypes

Genes whose perturbation gives this phenotype (1):
- Atp7a (ATPase, copper transporting, alpha polypeptide): Atp7a<Mo-ml>/Y

Phenotype: decreased brainstem copper level
a reduced amount of copper in the brainstem tissue compared to controls
Identifier: MP:0011218
Synonyms: reduced brainstem copper level
Parent terms: is a decreased brain copper level; is a abnormal brainstem copper level
